PMC6196654 F1
Homo sapiens, Enrichr library PFOCR Pathways 2023

Study: PMC6196654
Set type: genes read from a pathway figure of a published paper
Resource: https://pfocr.wikipathways.org/

Genes (19):
- CHRM3 (cholinergic receptor muscarinic 3)
- EFEMP1 (EGF-like fibulin extracellular matrix protein 1)
- ENG (endoglin)
- GANAB (glucosidase II alpha subunit)
- GNG3 (G protein subunit gamma 3)
- GRB2 (growth factor receptor bound protein 2)
- IFT140 (intraflagellar transport 140)
- IFT43 (intraflagellar transport 43)
- INHBC (inhibin subunit beta C)
- MSTN (myostatin)
- NOTCH4 (notch receptor 4)
- PARN (poly(A)-specific ribonuclease)
- SEC16A (SEC16 homolog A, endoplasmic reticulum export factor)
- TARS1 (threonyl-tRNA synthetase 1)
- THSD4 (thrombospondin type 1 domain containing 4)
- TULP3 (TUB like protein 3)
- VNN2 (vanin 2)
- WDR19 (WD repeat domain 19)
- WDR35 (WD repeat domain 35)
